microRNA set: Evasion of Oxidative Stress Induced Senescence Due to Defective p16INK4A binding to CDK4
Species: Homo sapiens
Database: miEAA, miRPathDB Reactome mature

microRNAs (2):
hsa-miR-24-3p hsa-miR-155-5p
